Organism: Homo sapiens
Source: Human Phenotype Ontology gene annotations

Genes with this phenotype in their diseases (3):
- COL2A1 (collagen type II alpha 1 chain): spondyloepiphyseal dysplasia congenita (OMIM:183900)
- FLNB (filamin B): Atelosteogenesis type I (ORPHA:1190, occasional)
- KIF22 (kinesin family member 22): Spondyloepimetaphyseal dysplasia with joint laxity, leptodactylic type (ORPHA:93360, frequent)

Phenotype: Neonatal short-trunk short stature
A type of disproportionate short stature characterized by a short trunk but a average-sized limbs with congenital onset recognizable at birth.
Identifier: HP:0008857
Synonyms: Short-trunk dwarfism identifiable at birth
Parent terms: is a Disproportionate short-trunk short stature
